Organism: Danio rerio
Source: Alliance of Genome Resources disease annotations
Evidence codes: IEA electronic annotation

Associated genes (1):
- apc2 (APC regulator of WNT signaling pathway 2): implicated via orthology, IEA based on Apc (Dme), Apc2 (Dme)

Disease: gastrointestinal adenoma
Identifier: DOID:4147
Synonyms: GI adenoma
Parent terms: is a gastrointestinal system benign neoplasm; is a adenoma
